Set: negative regulation of neuron projection regeneration
Species: Homo sapiens
Database: Harmonizome dataset GO Biological Process Annotations 2023
Description: Any process that stops, prevents, or reduces the frequency, rate or extent of neuron projection regeneration, the regrowth of neuronal processes such as axons or dendrites following their loss or damage. (Gene Ontology, GO_0070571)
Link: http://amigo.geneontology.org/amigo/term/GO_0070571
Set type: biological process
Association: gene-biological process associations from curated gene annotations
Measurement: association by literature curation

Genes (7):
CERS2, RTN4RL1, PTPRS, EPHA4, OCRL, RTN4R, THY1
